# Neoplasm of uncertain or unknown behavior of breast

Organism: Homo sapiens
Source: DisGeNET, all sources
Class: Neoplastic Process

Score 0.3 or more (41):
BRIP1, AKT1, AKT2, BRCA1, BRAF, BRCA2, BTK, CASP8, CDKN1B, EP300, ERBB2, ERBB4, ESR1, FGF3, FGF4, FGFR1, GATA3, FOXA1, HRAS, KRAS, NOTCH1, NOTCH2, PDPK1, PIK3CA, PIK3CB,
PTEN, RB1, MAP2K4, SMARCD1, TBX3, TP53, ARID1A, BAP1, INPP4B, HERC2, MAP3K13, NCOR1, CHEK2, PBRM1, ARID1B, PALB2

UMLS: C0496956
